# UDP-glycosyltransferase activity

Organism: Macaca mulatta
Source: Gene Ontology annotations
Aspect: molecular function
Evidence codes: IBA biological aspect of ancestor; IEA electronic annotation

Catalysis of the transfer of a glycosyl group from a UDP-sugar to a small hydrophobic molecule.

Genes annotated directly (1):
- UGT1A1 (UDP glucuronosyltransferase 1 family, polypeptide A1): enables, IEA; IBA

Genes annotated directly: enables, IEA (12):
- A0A1D5Q1A9
- A4GALT (alpha 1,4-galactosyltransferase)
- A4GNT (alpha-1,4-N-acetylglucosaminyltransferase)
- LOC709132
- LOC709234 (UDP-glucuronosyltransferase 2B19)
- LOC720405 (UDP-glucuronosyltransferase 2A2)
- UGT2A3 (UDP glucuronosyltransferase family 2 member A3)
- UGT2B33 (UDP-Glucuronosyltransferase UGT2B33)
- UGT2B9*2 (UDP Glucuronosyltransferase 2 family, polypeptide B9*2)
- UGT3A1 (UDP glycosyltransferase family 3 member A1)
- UGT3A2 (UDP glycosyltransferase family 3 member A2)
- UGT8 (UDP glycosyltransferase 8)

Genes annotated directly: enables, IBA (5):
B3GNT8, B3GNT7, B3GNT9, B3GALNT2, B3GNT6

Further genes annotated to more specific terms (116):
- B3GALT1 (beta-1,3-galactosyltransferase 1)
- EXTL3 (exostosin like glycosyltransferase 3)
- MGAT1 (alpha-1,3-mannosyl-glycoprotein 2-beta-N-acetylglucosaminyltransferase)
- HAS2 (hyaluronan synthase 2)
- CSGALNACT1 (chondroitin sulfate N-acetylgalactosaminyltransferase 1)
- RXYLT1 (ribitol xylosyltransferase 1)
- EXPH5 (exophilin 5)
- MGAT4E (MGAT4 family member E)
- EXT2 (exostosin glycosyltransferase 2)
- XYLT1 (xylosyltransferase 1)
- B3GAT3 (beta-1,3-glucuronyltransferase 3)
- GALNT13 (polypeptide N-acetylgalactosaminyltransferase 13)
- GCNT7 (glucosaminyl (N-acetyl) transferase family member 7)
- B3GAT1 (beta-1,3-glucuronyltransferase 1)
- QTGAL (queuosine-tRNA galactosyltransferase)
- POMGNT2 (protein O-linked mannose N-acetylglucosaminyltransferase 2 (beta 1,4-))
- GALNT3 (polypeptide N-acetylgalactosaminyltransferase 3)
- MGAT2 (alpha-1,6-mannosyl-glycoprotein 2-beta-N-acetylglucosaminyltransferase)
- ABO (ABO, alpha 1-3-N-acetylgalactosaminyltransferase and alpha 1-3-galactosyltransferase)
- LFNG (LFNG O-fucosylpeptide 3-beta-N-acetylglucosaminyltransferase)
- GALNT6 (polypeptide N-acetylgalactosaminyltransferase 6)
- MGAT3 (beta-1,4-mannosyl-glycoprotein 4-beta-N-acetylglucosaminyltransferase)
- GALNT17 (polypeptide N-acetylgalactosaminyltransferase 17)
- PIGA (phosphatidylinositol glycan anchor biosynthesis class A)
- CHSY3 (chondroitin sulfate synthase 3)
- HAS3 (hyaluronan synthase 3)
- UGCG (UDP-glucose ceramide glucosyltransferase)
- GALNT14 (polypeptide N-acetylgalactosaminyltransferase 14)
- B4GALT7 (beta-1,4-galactosyltransferase 7)
- GYG2 (glycogenin 2)
- B3GAT2 (beta-1,3-glucuronyltransferase 2)
- GALNT9 (polypeptide N-acetylgalactosaminyltransferase 9)
- EXTL1 (exostosin like glycosyltransferase 1)
- GXYLT1 (glucoside xylosyltransferase 1)
- EXT1 (exostosin glycosyltransferase 1)
- CHPF2 (chondroitin polymerizing factor 2)
- MGAT4F (MGAT4 family, member F)
- UGGT2 (UDP-glucose glycoprotein glucosyltransferase 2)
- GCNT3 (glucosaminyl (N-acetyl) transferase 3, mucin type)
- GCNT2 (glucosaminyl (N-acetyl) transferase 2)
- B3GALT2 (beta-1,3-galactosyltransferase 2)
- PIGQ (phosphatidylinositol glycan anchor biosynthesis class Q)
- B4GALNT4 (beta-1,4-N-acetyl-galactosaminyltransferase 4)
- B3GNT4 (UDP-GlcNAc:betaGal beta-1,3-N-acetylglucosaminyltransferase 4)
- B4GALNT1 (beta-1,4-N-acetyl-galactosaminyltransferase 1)
- C1GALT1 (core 1 synthase, glycoprotein-N-acetylgalactosamine 3-beta-galactosyltransferase 1)
- B4GALT3 (beta-1,4-galactosyltransferase 3)
- GCNT4 (glucosaminyl (N-acetyl) transferase 4)
- CHSY1 (chondroitin sulfate synthase 1)
- NDUFA9 (NADH:ubiquinone oxidoreductase subunit A9)
- ALG5 (ALG5 dolichyl-phosphate beta-glucosyltransferase)
- GALNT10 (polypeptide N-acetylgalactosaminyltransferase 10)
- GALNT7 (polypeptide N-acetylgalactosaminyltransferase 7)
- HEXA (hexosaminidase subunit alpha)
- GYG1 (glycogenin 1)
- GALNT4 (polypeptide N-acetylgalactosaminyltransferase 4)
- POMGNT1 (protein O-linked mannose N-acetylglucosaminyltransferase 1 (beta 1,2-))
- B3GALT5 (beta-1,3-galactosyltransferase 5)
- GALNT1 (polypeptide N-acetylgalactosaminyltransferase 1)
- MGAT4D (MGAT4 family member D)
- MGAT5B (alpha-1,6-mannosylglycoprotein 6-beta-N-acetylglucosaminyltransferase B)
- GALNT5 (polypeptide N-acetylgalactosaminyltransferase 5)
- GYS2 (glycogen synthase 2)
- GALNT18 (polypeptide N-acetylgalactosaminyltransferase 18)
- B3GNT3 (UDP-GlcNAc:betaGal beta-1,3-N-acetylglucosaminyltransferase 3)
- B4GALNT3 (beta-1,4-N-acetyl-galactosaminyltransferase 3)
- MGAT4A (alpha-1,3-mannosyl-glycoprotein 4-beta-N-acetylglucosaminyltransferase A)
- MGAT5 (alpha-1,6-mannosylglycoprotein 6-beta-N-acetylglucosaminyltransferase)
- GALNT16 (polypeptide N-acetylgalactosaminyltransferase 16)
- GALNT12 (polypeptide N-acetylgalactosaminyltransferase 12)
- LARGE2 (LARGE xylosyl- and glucuronyltransferase 2)
- LARGE1 (LARGE xylosyl- and glucuronyltransferase 1)
- POGLUT2 (protein O-glucosyltransferase 2)
- HEXB (hexosaminidase subunit beta)
- GALNT15 (polypeptide N-acetylgalactosaminyltransferase 15)
- GYS1 (glycogen synthase 1)
- B4GAT1 (beta-1,4-glucuronyltransferase 1)
- B3GALNT1 (beta-1,3-N-acetylgalactosaminyltransferase 1)
- CHPF (chondroitin polymerizing factor)
- YAF2 (YY1 associated factor 2)
- B3GALT4 (beta-1,3-galactosyltransferase 4)
- GALNTL6 (polypeptide N-acetylgalactosaminyltransferase like 6)
- LALBA (lactalbumin alpha)
- MFNG (MFNG O-fucosylpeptide 3-beta-N-acetylglucosaminyltransferase)
- COLGALT2 (collagen beta(1-O)galactosyltransferase 2)
- GALNT11 (polypeptide N-acetylgalactosaminyltransferase 11)
- COLGALT1 (collagen beta(1-O)galactosyltransferase 1)
- B4GALT5 (beta-1,4-galactosyltransferase 5)
- EPM2A (EPM2A glucan phosphatase, laforin)
- B3GLCT (beta 3-glucosyltransferase)
- UGGT1 (UDP-glucose glycoprotein glucosyltransferase 1)
- EOGT (EGF domain specific O-linked N-acetylglucosamine transferase)
- HAS1 (hyaluronan synthase 1)
- B4GALT4 (beta-1,4-galactosyltransferase 4)
- B4GALT2 (beta-1,4-galactosyltransferase 2)
- POGLUT1 (protein O-glucosyltransferase 1)
- B4GALT1 (beta-1,4-galactosyltransferase 1)
- ALG13 (ALG13 UDP-N-acetylglucosaminyltransferase subunit)
- CSGALNACT2 (chondroitin sulfate N-acetylgalactosaminyltransferase 2)
- B3GNT5 (UDP-GlcNAc:betaGal beta-1,3-N-acetylglucosaminyltransferase 5)
- B3GNT2 (UDP-GlcNAc:betaGal beta-1,3-N-acetylglucosaminyltransferase 2)
- B3GALT6 (beta-1,3-galactosyltransferase 6)
- OGT (O-linked N-acetylglucosamine (GlcNAc) transferase)
- MGAT4B (alpha-1,3-mannosyl-glycoprotein 4-beta-N-acetylglucosaminyltransferase B)
- XXYLT1 (xyloside xylosyltransferase 1)
- GCNT1 (glucosaminyl (N-acetyl) transferase 1)
- B4GALT6 (beta-1,4-galactosyltransferase 6)
- XYLT2 (xylosyltransferase 2)
- B4GALNT2 (beta-1,4-N-acetyl-galactosaminyltransferase 2)
- PIGP (phosphatidylinositol glycan anchor biosynthesis class P)
- MGAT4C (MGAT4 family member C)
- PLOD3 (procollagen-lysine,2-oxoglutarate 5-dioxygenase 3)
- GXYLT2 (glucoside xylosyltransferase 2)
- EXTL2 (exostosin like glycosyltransferase 2)
- RFNG (RFNG O-fucosylpeptide 3-beta-N-acetylglucosaminyltransferase)
- GALNT2 (polypeptide N-acetylgalactosaminyltransferase 2)

Identifier: GO:0008194
Parent terms: is a glycosyltransferase activity
Child terms with annotated genes: acetylglucosaminyltransferase activity (43); acetylgalactosaminyltransferase activity (31); glucuronosyltransferase activity (25); UDP-galactosyltransferase activity (21); UDP-glucosyltransferase activity (15); UDP-xylosyltransferase activity (12); hyaluronan synthase activity (3)
